Organism: Homo sapiens
Source: ChEA3 tissue library, breast
Content: genes co-expressed with the factor in samples of this tissue

Co-expressed genes (300):
SPCS2P3, OR10AD1, HES3, AC023908.1, FAM90A11, IHH, HNRNPA1P20, A3GALT2, SPATA31A1, FAM25EP, RPSAP57, AC018717.2, PITX2, RP11-408E5.6, CFAP144P2, CRIPTOP5, RP11-137P24.5, ATP6V0E1P2, RP11-3L10.3, RP11-679I18.4, CTC-479C5.6, KHDC1P1, OR4C1P, RP11-419L9.1, RP11-97O12.3,
MBD3L4, TAAR6, RP11-405F3.2, RP11-173E2.1, MTND4LP24, SYNDIG1L, ZNF861P, FBLL1, OR5AU1, XTBD1P2, OR10C1, OR8A2P, LYZL1, PRAMEF8, FAM181A, HDGFL1, LONRF2P2, HNRNPA1P2, MTCO1P35, RP11-49K24.5, HNRNPA1P35, MLNR, OR6D1P, RPS3P7, CEACAMP6,
PROP1, CRTC2, GDF6, RP11-710E1.1, OR5P3, SLC25A45, UGT1A2P, GSX2, OR7E66P, RP11-941H19.1, OR7E104P, GSTA10P, RP4-631H13.5, RBAK-RBAKDN, RP11-18B16.1, PNMA6A, MAGEB18, MBD3L3, XXBAC-B33L19.15, PSMC1P4, BHLHA9, UCN3, OR10R3P, RPL5P7, ADAM20P3,
PRSS3P3, SLC32A1, GPX5, SHISA6, ZIC3, RP11-693J15.3, ZNHIT1P1, RP1-292L20.2, OR4C49P, IQCC, HNRNPA3P7, SMPD4P2, HHATL, OR7E83P, OR6C1, INO80B, NUTF2P8, AE000658.25, RP11-790I12.6, OR2L5, KIF5A, OR1N2, RP11-107G24.3, OR8A3P, RPL12P10,
VDR, CH17-184J24.1, OR5M2P, RP3-465N24.5, RP11-812D23.1, CDK7P1, RP11-565J7.1, AC007394.3, TRBV12-3, RP11-64K12.1, OR56A3, DNM1P30, MRGPRE, SLC6A13, RP11-53I6.1, HNRNPA1P4, DNM1P31, HNRNPA1P51, OR6E1P, U40455.1, LIN9, RP11-851M3.1, NACAP7, DUS2, CRNN,
HOXA9, MIA-RAB4B, NXF3, RP11-288K12.1, RP11-19N8.2, RP11-10G12.2, MYH7B, OR7E41P, OR4A1P, SYNDIG1, KRT8P43, RP11-22C11.1, RP11-5A11.1, RBM22P6, RP11-568J23.1, RP11-500M8.6, TRIM62, CYP11B1, PRAMEF6, GUSBP4, OR4K3, RP11-158I3.1, HNRNPLP1, GNB3, TGIF2P1,
RP11-411B10.8, TLR12P, OR52M1, GPR31, MTND1P28, FKBP4P6, CTRB1, OR8B9P, IGKV1OR-2, PRAMEF22, IFNA7, GIT2, RPSAP14, CTD-2224J9.8, CH507-154B10.3, B3GAT2, FTLP1, TPO, EID2B, TMEM178A, AC011406.2, C6orf47, CTB-88F18.2, RPRML, SPMIP3,
MTND2P14, AP000361.2, GAPDHP26, RPSAP2, CACNG2, AC006483.5, RP5-994D16.12, MSANTD2P1, GAREM2, C8G, U82695.5, ZNF589, CACNG7, TEKT2, PRAMEF18, SNX6P1, SLC45A4, PPP1R14D, ATP2A3, SPATA31A3, HLA-H, USP17L13, LRFN2, ST8SIA3, RP11-89K11.1,
SPEG, AC004159.1, RP11-388K12.3, RPL23AP26, MUS81, RP11-163O19.8, ADORA3, AQP6, SUMO2P14, BNIP3P39, NPHS1, THAP12P9, TRBV7-9, RNASE9, ATXN7L3, FAM90A26, TUBB8P4, TMEM222, TUBBP1, ARK2C, AP000357.4, PRAMEF5, SSTR3, FAM32BP, SDR9C7,
KRTAP6-3, PPP1R17, RP11-293B20.2, GTPBP1, UBOX5, VN1R96P, GZMH, SNAP91, GLS2, SLC8A2, MTND5P15, IGKV1OR9-2, RP11-403I13.4, NHERF4, CTD-2102P23.1, SIAH1, C1QTNF2, OR7C1, SNAP23P1, PSMD4P1, TSLIG2, STAR, NOXRED1, MTND4P5, ZNF750,
KLHL10, IGKV3D-31, GGTLC2, ZXDA, RP11-190C22.1, ACTR3BP3, PAX4, RPL9P25, RP1-20N18.10, TNRC18P3, KLHL14, GUSBP12, AC023491.2, RP11-140L24.3, PPIAP3, RARB, PHEX, MESP2, KRT32, DCAF12L2, UROD, ARL17B, RP11-163O19.11, AC098826.4, BEST1,
FGF17, GALNT8, RP3-499B10.3, RP11-536P16.5, RASGEF1B, SCGB2B2, NUS1P1, RP11-289K10.1, CH17-13I23.3, RP11-346I3.2, TRBV26OR9-2, RP11-69H7.2, SPAG11B, RP11-22N12.2, RP11-163O19.1, SMIM43, PPIAP33, TUBBP9, TBXT, RPS15AP40, GRK5, RP11-1H8.4, ANAPC1P1, AZU1, RPL23AP76

Transcription factor: HOXA2 (homeobox A2)
